Organism: Mus musculus
Source: Enrichr library MGI Mammalian Phenotype 2017
Set type: genes associated with a phenotype

Genes (29):
Bcl2l11, C2ORF70, Ifnar1, Clpp, Tank, Atp11a, Zfp318, Vamp3, Ca9, Bmf, Ptpn2, Mast2, Gnrh1, Runx1, Arhgef4, Blnk, Igh-J, Crls1, Bcl2, C9ORF142, Ano10, Mkrn2, Cxcr4, Igkc, Cyp19a1,
Tnfrsf13b, Clec4d, Cdkn2b, Gmds

Gene set: MP:0008210 increased mature B cell number
